Organism: Homo sapiens
Source: MSigDB 2026.2.Hs, Human Phenotype Ontology

Members (101):
ACP5 AIRE AKR1D1 ALMS1 AMACR APC ARID2 ARPC5 ATP7A ATP7B AXIN1 BLNK BTK C1S CASP10 CASP8 CD247 CD3D CD3E CD40LG CD79A CD79B CIITA CILK1 CLEC7A
COG6 COG8 CTNNB1 CYP7A1 CYP7B1 FAS FASLG FOXN1 FOXP3 GLIS3 GNAS GPR35 GUSB HBB HSD3B7 IFIH1 IGF2R IGHG2 IGHM IGKC IGLL1 IL12A IL12RB1 IL17F IL17RA
IL17RC IL18BP IL21R IL27RA IRF4 IRF5 ITCH KRT18 LRRC8A MET MMEL1 MST1 NEUROG3 OTULIN PDGFRL PGM1 PI4KA PIEZO1 PIK3CA PIK3CD PIK3R1 POU2AF1 PTCRA RC3H1 RFX5
RFXANK RFXAP SEMA4D SERPINA1 SH2D1A SHPK SKIC2 SLC25A15 SPI1 SPIB SPINK5 STAT1 SYK TBX19 TCF3 TCF4 TNFSF15 TNPO3 TP53 TPP2 TRAF3IP2 TTC7A VIPAS39 VPS33B WAS
XIAP

Set: HP_HEPATITIS
Hepatitis. Inflammation of the liver. [https://orcid.org/0000-0002-0736-9199]
Exact source: HP:0012115
